Transcription factor: TCF7L1 (transcription factor 7 like 1)
Species: Homo sapiens
Database: ChEA3 tissue library, prostate
Content: genes co-expressed with the factor in samples of this tissue

Co-expressed genes (300):
RFTN1 AMT SPEG SEMA4C ELMOD3 LIMS2 FCHSD1 PDLIM7 UBA7 HAAO RGS12 TGFB1I1 FBLN1 TTLL3 PLEKHH2 LCAT LY6G5B CD34 FLT3LG EGFL8 FZD7 DENND2B BOC USP4 NAGK
COL27A1 HIF3A NLRP1 FGD5 INPP5D WFDC1 EPAS1 CERS5 GLI2 ADAM33 DENND2A ACAP1 MYO1F STAT6 ADCY5 GALM ATP1B2 KCNMB1 PLA2G4C DMPK RBPMS FGFR1 KSR1 IL17RE NRP2
SYNPO ELN TRAPPC12 RBFOX3 TMEM106A TSPAN18 RFTN2 SMTN PYGM RHOJ NMUR1 SLC12A4 CEACAM19 PCDHGC3 LAIR1 PRELP GABBR1 RABL2A RP11-949J7.8 SOX13 SHFL GSN DYNC2LI1 ARHGEF40 ITIH5
KIAA1755 LMCD1 C3orf62 CLIP3 TLR10 GPR161 FHIP2B U2AF1L4 COL16A1 SP140L HEMK1 WIPF1 CFI ZFP36L2 ZNF423 INMT LARGE1 KANK1 PDE4C DAAM2 GGT5 NOTCH4 TRANK1 KANK2 MCAM
CCDC80 ACACB PRRX1 TIMP3 PLXND1 ENPP6 PDGFRB ITGA7 C3orf70 STING1 PRKD2 CTDSP1 PODN SELP ZBTB47 AHSA2P FILIP1L PID1 CCDC69 CCDC8 OBSL1 EFEMP2 JAM2 RABL2B TRAF3IP2
NYNRIN IRAG1 CD84 FGD2 SOD3 FKRP PPP1R12C C2orf81 PLCD4 TCF21 HOXD9 TPCN2 LDB3 CNN1 PLEKHG2 QPRT ELMO1 KLHL30 ADGRA2 SLC27A1 KCNK6 PML SLC4A5 SORBS3 SLIT3
EVA1C GPR155 KANSL3 MR1 USHBP1 ATG16L2 RILPL1 ADCY4 POU6F1 NXPH3 AOC3 FAIM2 TEAD3 AGPAT4 SYMPK RBM43 RAPGEF3 ZBTB4 PHLDB1 ANKMY1 TRIM56 HCAR1 NID1 MATN2 DENND3
COL4A2 PTGIS NFATC4 ACTA2 ZNF619 CYP27C1 CSF1R FBLIM1 MARK4 EFHD1 ANGPTL2 DES FAM193B STAB1 TNS1 MEIS1 ALDH1L1 CYBRD1 FHL2 DMWD PALM PLXDC1 TPM2 VANGL2 ATF6B
DGKA CCL22 FMNL3 TCF25 GALNT16 CDC42EP3 ISLR GSTM2 N4BP2L1 HLA-DOA NEIL1 ZSCAN18 A2M TCF7 DNAAF9 CNRIP1 DUOX1 CEP68 PLEKHA4 ARHGEF17 OSR1 PHYHD1 CPQ SERPING1 MASP1
AEBP1 PLB1 MFGE8 TRIM38 GAS6 PCDH18 ZFP36L1 ZNF785 PTPN7 BTN3A1 C5AR1 GIPR SH2D3A CCR4 EMCN CD74 EBF1 SLC5A5 IL16 LAT2 EHD2 OLFML1 CYS1 PHYKPL FBLN5
PLXNB1 SMOC1 NPHP1 SLC15A3 PPP5D1P PARP6 LAMA4 BCAS4 FGFR2 VSTM4 TNS2 FAM107A EMILIN1 MYLK ARHGAP25 EDNRA ING5 FAHD2A CSRP1 MYO15B PLEKHM1P1 ITGA11 GTF2IRD2B COL4A3 TVP23A
COL4A4 ZBTB7A GRM6 CCDC92 DOCK6 DIS3L2 NFASC SHROOM4 SFRP1 BIN3 LAT PARVA PRAM1 RBMS1 HDAC4 MYCBPAP JMJD7-PLA2G4B SMG9 RBM6 TRIM73 FBXL7 EVC2 MAN1C1 TJAP1 KIAA1614
